# PMC2742312-1479-7364-3-3-221-S3.PDF-256-HOXC13 HOXC13

Organism: Homo sapiens
Source: Enrichr library Rummagene transcription factors
Set type: gene sets mined from supplementary tables of open-access papers
Resource: https://rummagene.com/

Genes (22):
BLOC1S1, CBX5, CD63, COPZ1, DGKA, DNAJC14, GDF11, GPR84, HNRNPA1, HNRNPA1L2, HNRNPA1L3, HOXC13, HOXC4, HOXC5, HOXC6, HOXC8, HOXC9, ITGA5, ITGA7, PDE1B, RDH5, SARNP

Study: PMC2742312
